# PD233434

Organism: Homo sapiens
Source: Probes & Drugs

Targets (5):
- LMNA (lamin A/C): biochemical pActivity 6.25
- RORC (RAR related orphan receptor C): biochemical pActivity 5.55
- HPGD (15-hydroxyprostaglandin dehydrogenase): biochemical pActivity 4.55
- TNF (tumor necrosis factor): biochemical pActivity 6.19
- NOD1 (nucleotide binding oligomerization domain containing 1): biochemical pActivity 6.38
